# glucuronosyltransferase activity

Organism: Homo sapiens
Source: miEAA, miRPathDB GO Molecular function mature

microRNAs (1):
hsa-miR-376c-3p
